ENG
Homo sapiens, Harmonizome dataset Hub Proteins Protein-Protein Interactions

endoglin. This gene encodes a homodimeric transmembrane protein which is a major glycoprotein of the vascular endothelium. This protein is a component of the transforming growth factor beta receptor complex and it binds to the beta1 and beta3 peptides with high affinity. Mutations in this gene cause hereditary hemorrhagic telangiectasia, also known as Osler-Rendu-Weber syndrome 1, an autosomal dominant multisystemic vascular dysplasia. This gene may also be involved in preeclampsia and several types of cancer. Alternatively spliced transcript variants encoding different isoforms have been found for this gene. [provided by RefSeq, May 2013] (NCBI Entrez Gene Database, 2022)

Link: http://www.ncbi.nlm.nih.gov/gene/2022
Set type: hub protein
Association: protein-hub protein associations from aggregated protein-protein interaction data
Measurement: association by data aggregation

Genes (78):
- ABCC8 (ATP binding cassette subfamily C member 8)
- ACTL6A (actin like 6A)
- ACTR8 (actin related protein 8)
- APOBEC3G (apolipoprotein B mRNA editing enzyme catalytic subunit 3G)
- AQP9 (aquaporin 9)
- ARFIP2 (ARF interacting protein 2)
- AZF1
- BDP1 (BDP1 general transcription factor IIIB subunit)
- BLZF1 (basic leucine zipper nuclear factor 1)
- BRF1 (BRF1 general transcription factor IIIB subunit)
- BTAF1 (B-TFIID TATA-box binding protein associated factor 1)
- CCL14 (C-C motif chemokine ligand 14)
- CCT2 (chaperonin containing TCP1 subunit 2)
- CCT4 (chaperonin containing TCP1 subunit 4)
- CCT7 (chaperonin containing TCP1 subunit 7)
- CDC14A (cell division cycle 14A)
- CEBPZ (CCAAT enhancer binding protein zeta)
- CHD1 (chromodomain helicase DNA binding protein 1)
- CHEK1 (checkpoint kinase 1)
- CLPB (ClpB family mitochondrial disaggregase)
- DMAP1 (DNA methyltransferase 1 associated protein 1)
- DNAJB1 (DnaJ heat shock protein family (Hsp40) member B1)
- DNAJB4 (DnaJ heat shock protein family (Hsp40) member B4)
- DNAJC21 (DnaJ heat shock protein family (Hsp40) member C21)
- DNMT1 (DNA methyltransferase 1)
- EFEMP2 (EGF-like fibulin extracellular matrix protein 2)
- ENG (endoglin)
- EPC1 (enhancer of polycomb 1)
- ESF1 (ESF1 nucleolar pre-rRNA processing protein)
- FPR3 (formyl peptide receptor 3)
- GDF5 (growth differentiation factor 5)
- GPAT3 (glycerol-3-phosphate acyltransferase 3)
- HIF1A (hypoxia inducible factor 1 subunit alpha)
- ING2 (inhibitor of growth family member 2)
- INO80 (INO80 complex ATPase subunit)
- KAT2A (lysine acetyltransferase 2A)
- MCM10 (minichromosome maintenance 10 replication initiation factor)
- MCM2 (minichromosome maintenance complex component 2)
- MCM3 (minichromosome maintenance complex component 3)
- MCM4 (minichromosome maintenance complex component 4)
- MCM5 (minichromosome maintenance complex component 5)
- MCM6 (minichromosome maintenance complex component 6)
- MCM7 (minichromosome maintenance complex component 7)
- MEAF6 (MYST/Esa1 associated factor 6)
- MORF4L1 (mortality factor 4 like 1)
- MTREX (Mtr4 exosome RNA helicase)
- NET1 (neuroepithelial cell transforming 1)
- NOM1 (nucleolar protein with MIF4G domain 1)
- ORC3 (origin recognition complex subunit 3)
- PFDN1 (prefoldin subunit 1)
- POLR2I (RNA polymerase II subunit I)
- RAF1 (Raf-1 proto-oncogene, serine/threonine kinase)
- RNF20 (ring finger protein 20)
- RO60 (Ro60, Y RNA binding protein)
- RRS1 (regulator of ribosome synthesis 1)
- RSL1D1 (ribosomal L1 domain containing 1)
- RUVBL1 (RuvB like AAA ATPase 1)
- RUVBL2 (RuvB like AAA ATPase 2)
- SETD1A (SET domain containing 1A, histone lysine methyltransferase)
- SIN3A (SIN3 transcription regulator family member A)
- SMARCC1 (SWI/SNF related BAF chromatin remodeling complex subunit C1)
- SMC3 (structural maintenance of chromosomes 3)
- SPSB1 (splA/ryanodine receptor domain and SOCS box containing 1)
- SRCAP (Snf2 related CREBBP activator protein)
- SRFBP1 (serum response factor binding protein 1)
- SUPT16H (SPT16 homolog, facilitates chromatin remodeling subunit)
- SUPT5H (SPT5 homolog, DSIF elongation factor subunit)
- TADA3 (transcriptional adaptor 3)
- TAF1 (TATA-box binding protein associated factor 1)
- TAF12 (TATA-box binding protein associated factor 12)
- TAF4 (TATA-box binding protein associated factor 4)
- TAF5 (TATA-box binding protein associated factor 5)
- TAF6 (TATA-box binding protein associated factor 6)
- TCP1 (t-complex 1)
- TRAF3IP2 (TRAF3 interacting protein 2)
- TRIM21 (tripartite motif containing 21)
- TRRAP (transformation/transcription domain associated protein)
- WDR46 (WD repeat domain 46)
